tetrahydrobiopterin biosynthetic process
Escherichia coli K-12, Gene Ontology annotations

The chemical reactions and pathways resulting in the formation of tetrahydrobiopterin, the reduced form of biopterin (2-amino-4-hydroxy-6-(1,2-dihydroxypropyl)-pteridine). It functions as a hydroxylation coenzyme, e.g. in the conversion of phenylalanine to tyrosine.

Identifier: GO:0006729
Synonyms: 5,6,7,8-tetrahydrobiopterin biosynthetic process; tetrahydrobiopterin anabolism; tetrahydrobiopterin biosynthesis; tetrahydrobiopterin formation; tetrahydrobiopterin synthesis
Parent terms: is a diol biosynthetic process; is a pteridine-containing compound biosynthetic process; is a tetrahydrobiopterin metabolic process
Aspect: biological process
Evidence codes: IBA biological aspect of ancestor

Genes annotated directly (1):
- folE (GTP cyclohydrolase 1): involved in, IBA
